GO term: protein-lipid complex
Species: Bos taurus
Database: Gene Ontology annotations
Description: A macromolecular complex containing separate protein and lipid molecules. Separate in this context means not covalently bound to each other.
Identifier: GO:0032994
Parent terms: is a protein-containing complex
Child terms with annotated genes: lipoprotein particle (16)
Aspect: cellular component
Evidence codes: IEA electronic annotation

Genes annotated directly (1):
- PEX3 (peroxisomal biogenesis factor 3): part of, IEA

Further genes annotated to more specific terms (16):
APOE, APOC4, PCYOX1, SAA3, APOC3, PLA2G7, APOA5, LOC104968478, APOA4, APOB, APOA1, APOH, SAA2, APOC2, CLU, APOA2
